Organism: Rattus norvegicus
Source: Rat Genome Database disease ontology annotations
Evidence codes: ISO sequence orthology

Genes annotated directly (1):
- Loricrin (loricrin cornified envelope precursor protein): ISO from CTD; ISO from OMIM; ISO from ClinVar PMID:11038186

Disease: Vohwinkel Syndrome, Variant Form
Identifier: DOID:9001125
Synonyms: LORICRIN KERATODERMA; Mutilating Keratoderma with Ichthyosis; Vohwinkel Syndrome with Ichthyosis
Parent terms: is a Genetic Skin Diseases
